# negative regulation of insulin secretion involved in cellular response to glucose stimulus

Organism: Rattus norvegicus
Source: Gene Ontology annotations
Aspect: biological process
Evidence codes: IEA electronic annotation; IMP mutant phenotype; ISO sequence orthology; ISS sequence or structural similarity

Any process that decreases the frequency, rate or extent of the regulated release of insulin that contributes to the response of a cell to glucose.

Genes annotated directly (21):
- Adra2a (adrenoceptor alpha 2A): involved in, IMP PMID:19965390; IEA; ISO
- Crhr2 (corticotropin releasing hormone receptor 2): involved in, IMP PMID:17360501
- Eny2 (ENY2, transcription and export complex 2 subunit): involved in, IMP PMID:22649445
- Epha5 (EPH receptor A5): involved in, ISS; ISO
- Fkbp1b (FKBP prolyl isomerase 1B): acts upstream of or within, ISO
- Hmgcr (3-hydroxy-3-methylglutaryl-CoA reductase): involved in, IMP PMID:20610886
- Jagn1 (jagunal vesicle mediated transporter 1): involved in, IMP PMID:26882284
- Klf7 (KLF transcription factor 7): involved in, IEA; ISO
- Map4k4 (mitogen-activated protein kinase kinase kinase kinase 4): involved in, IMP PMID:19690174
- Mup4l1 (major urinary protein 4 like 1): involved in, ISS
- Ndufaf2 (NADH:ubiquinone oxidoreductase complex assembly factor 2): acts upstream of or within, ISO
- Nmu (neuromedin U): involved in, ISO
- Nmur1 (neuromedin U receptor 1): involved in, ISO
- Pde1c (phosphodiesterase 1C): involved in, IMP PMID:18706893
- Pde3b (phosphodiesterase 3B): involved in, IMP PMID:18706893
- Pde4c (phosphodiesterase 4C): involved in, IMP PMID:18706893
- Pde8b (phosphodiesterase 8B): involved in, IMP PMID:18706893
- Pim3 (Pim-3 proto-oncogene, serine/threonine kinase): involved in, ISS; ISO
- Ptpmt1 (protein tyrosine phosphatase, mitochondrial 1): involved in, IMP PMID:20167843
- Tbc1d1 (TBC1 domain family member 1): involved in, IMP PMID:28177704
- Ucp2 (uncoupling protein 2): involved in, IMP PMID:21172424

Identifier: GO:0061179
Synonyms: negative regulation of insulin secretion involved in cellular response to glucose
Parent terms: is a negative regulation of insulin secretion; is a negative regulation of response to stimulus; is a regulation of insulin secretion involved in cellular response to glucose stimulus
Regulates: negatively regulates insulin secretion involved in cellular response to glucose stimulus
